microRNA set: ILF3
Species: Homo sapiens
Database: miEAA, NPInter mature

microRNAs (195):
hsa-miR-613, hsa-miR-520g-3p, hsa-miR-181b-3p, hsa-miR-575, hsa-miR-548c-3p, hsa-miR-142-3p, hsa-miR-19a-3p, hsa-miR-301a-3p, hsa-miR-7-2-3p, hsa-miR-548u, hsa-miR-3140-3p, hsa-miR-3666, hsa-miR-126-3p, hsa-miR-3198, hsa-miR-517-5p, hsa-miR-769-3p, hsa-miR-146a-3p, hsa-miR-615-3p, hsa-miR-181b-5p, hsa-miR-708-3p, hsa-miR-432-3p, hsa-miR-3184-5p, hsa-miR-301b-3p, hsa-miR-302d-3p, hsa-miR-149-3p,
hsa-miR-3529-5p, hsa-miR-583, hsa-miR-568, hsa-miR-33a-3p, hsa-miR-128-3p, hsa-miR-875-3p, hsa-miR-1271-5p, hsa-miR-513c-5p, hsa-miR-223-3p, hsa-miR-520b-3p, hsa-miR-543, hsa-miR-3148, hsa-miR-449b-3p, hsa-miR-1224-3p, hsa-miR-490-3p, hsa-miR-423-3p, hsa-miR-4251, hsa-miR-654-3p, hsa-miR-491-3p, hsa-miR-1305, hsa-miR-888-3p, hsa-miR-544a, hsa-miR-4273, hsa-miR-1251-5p, hsa-miR-1257,
hsa-miR-23b-3p, hsa-miR-942-5p, hsa-miR-4293, hsa-miR-106a-3p, hsa-miR-4263, hsa-miR-342-3p, hsa-miR-548n, hsa-miR-2278, hsa-miR-193b-3p, hsa-miR-1185-5p, hsa-miR-668-3p, hsa-miR-493-5p, hsa-miR-92a-2-5p, hsa-miR-28-3p, hsa-miR-541-3p, hsa-miR-3163, hsa-miR-95-3p, hsa-miR-939-5p, hsa-miR-515-3p, hsa-miR-145-3p, hsa-miR-520e-3p, hsa-miR-340-3p, hsa-miR-520h, hsa-miR-23a-3p, hsa-miR-1321,
hsa-miR-3164, hsa-miR-454-3p, hsa-miR-665, hsa-miR-4278, hsa-miR-520a-5p, hsa-miR-542-3p, hsa-miR-181d-5p, hsa-miR-520c-3p, hsa-miR-532-3p, hsa-miR-4295, hsa-miR-3119, hsa-miR-2117, hsa-miR-130a-3p, hsa-miR-548t-5p, hsa-miR-561-3p, hsa-miR-505-3p, hsa-miR-7-1-3p, hsa-miR-3184-3p, hsa-miR-302a-3p, hsa-miR-3144-3p, hsa-miR-10a-3p, hsa-miR-302b-3p, hsa-miR-382-3p, hsa-miR-377-3p, hsa-miR-634,
hsa-miR-323a-3p, hsa-miR-22-3p, hsa-miR-339-5p, hsa-miR-9-3p, hsa-miR-200c-3p, hsa-miR-335-3p, hsa-miR-4279, hsa-miR-520d-5p, hsa-miR-1283, hsa-miR-922, hsa-miR-3145-3p, hsa-miR-489-3p, hsa-miR-4309, hsa-miR-219a-2-3p, hsa-miR-206, hsa-miR-2052, hsa-miR-19b-2-5p, hsa-miR-4500, hsa-miR-4314, hsa-miR-216a-3p, hsa-miR-514b-3p, hsa-miR-1252-5p, hsa-miR-499a-3p, hsa-miR-4275, hsa-miR-495-3p,
hsa-miR-616-3p, hsa-miR-365a-3p, hsa-miR-372-3p, hsa-miR-4262, hsa-miR-4282, hsa-miR-3125, hsa-miR-557, hsa-miR-373-3p, hsa-miR-26b-3p, hsa-miR-548b-3p, hsa-miR-874-3p, hsa-miR-30b-3p, hsa-miR-219a-5p, hsa-miR-551b-3p, hsa-miR-4289, hsa-miR-626, hsa-miR-3133, hsa-miR-130b-3p, hsa-miR-944, hsa-miR-550a-5p, hsa-miR-379-3p, hsa-miR-758-3p, hsa-miR-188-3p, hsa-miR-598-3p, hsa-miR-221-3p,
hsa-miR-96-3p, hsa-miR-224-5p, hsa-miR-369-3p, hsa-miR-655-3p, hsa-miR-641, hsa-miR-507, hsa-miR-211-3p, hsa-miR-1911-3p, hsa-miR-802, hsa-miR-3175, hsa-miR-6866-3p, hsa-miR-3130-3p, hsa-miR-452-3p, hsa-miR-330-3p, hsa-miR-326, hsa-miR-1-3p, hsa-miR-1972, hsa-miR-466, hsa-miR-1910-5p, hsa-miR-302e, hsa-miR-593-3p, hsa-miR-204-3p, hsa-miR-383-5p, hsa-miR-196b-3p, hsa-miR-371a-3p,
hsa-miR-186-3p, hsa-miR-181a-2-3p, hsa-miR-129-2-3p, hsa-miR-518c-3p, hsa-miR-545-3p, hsa-miR-365b-3p, hsa-miR-1914-3p, hsa-miR-3127-5p, hsa-miR-338-3p, hsa-miR-181a-3p, hsa-miR-3139, hsa-miR-3115, hsa-miR-765, hsa-miR-3179, hsa-miR-571, hsa-miR-219a-1-3p, hsa-miR-576-3p, hsa-miR-181c-3p, hsa-miR-10b-3p, hsa-miR-4328
